Organism: Homo sapiens
Source: Enrichr library DSigDB
Set type: genes related to a drug: targets, kinase assay hits, perturbation signatures and literature links
Resource: http://tanlab.ucdenver.edu/DSigDB/DSigDBv1.0/

Genes (12):
- USP1 (ubiquitin specific peptidase 1)
- ATXN2 (ataxin 2)
- CYP3A4 (cytochrome P450 family 3 subfamily A member 4)
- AGTR1 (angiotensin II receptor type 1)
- NPSR1 (neuropeptide S receptor 1)
- CYP2C9 (cytochrome P450 family 2 subfamily C member 9)
- ATAD5 (ATPase family AAA domain containing 5)
- KCNH2 (potassium voltage-gated channel subfamily H member 2)
- AGTR2 (angiotensin II receptor type 2)
- CYP1A2 (cytochrome P450 family 1 subfamily A member 2)
- MDM4 (MDM4 regulator of p53)
- MDM2 (MDM2 proto-oncogene)

Set: L-162,313 TTD 00008844
